# Interneuron, Brain

Organism: Homo sapiens
Source: CellMarker 2.0
Tissue: Brain
Condition: normal

Marker genes (9):
- ARX (aristaless related homeobox): experiment (PMID 34767750)
- DBX1 (developing brain homeobox 1): review (PMID 31618633)
- GABA: review (PMID 31618633)
- GAD1 (glutamate decarboxylase 1): experiment (PMID 34019156, 34767750)
- GAD2 (glutamate decarboxylase 2): experiment (PMID 34019156, 34767750)
- LMO3 (LIM domain only 3): experiment (PMID 34767750)
- LMO4 (LIM domain only 4): experiment (PMID 34767750)
- ZFHX2 (zinc finger homeobox 2): experiment (PMID 34767750)
- ZFHX4 (zinc finger homeobox 4): experiment (PMID 34767750)

Cell Ontology: CL:0000099
Papers: Evolutionary Gain of Dbx1 Expression Drives Subplate Identity in the Cerebral Cortex. Cell reports 2019 (PMID 31618633) | Altered oligodendroglia and astroglia in chronic traumatic encephalopathy. Acta neuropathologica 2021 (PMID 34019156) | Single-cell transcriptomics identifies master regulators of neurodegeneration in SOD1 ALS iPSC-derived motor neurons. Stem cell reports 2021 (PMID 34767750)
